Organism: Homo sapiens
Source: miEAA, GO Annotations indirect mature

microRNAs (14):
- hsa-miR-223-5p
- hsa-miR-1277-5p
- hsa-miR-190a-3p
- hsa-miR-335-5p
- hsa-miR-4530
- hsa-miR-503-5p
- hsa-miR-6894-3p
- hsa-miR-5011-5p
- hsa-miR-5580-3p
- hsa-miR-125b-5p
- hsa-miR-4763-5p
- hsa-miR-361-3p
- hsa-miR-4642
- hsa-miR-511-3p

microRNA set: erythropoietin receptor activity (GO:0004900)
